Organism: Homo sapiens
Source: Harmonizome dataset HMDB Metabolites of Enzymes
Set type: metabolite
Association: protein-metabolite associations by manual literature curation
Measurement: association by literature curation

Genes (1):
- CYP3A4 (cytochrome P450 family 3 subfamily A member 4)

Set: Fluorometholone
A member of the class of glucocorticoids that is Delta(1)-progesterone substituted at positions 11beta and 17 by hydroxy groups, at position 6alpha by a methyl group and at position 9 by a fluoro group. Used for the treatment of corticosteroid-responsive inflammation of the palpebral and bulbar conjunctiva, cornea and anterior segment of the globe. (Chemical Entities of Biological Interest Ontology, CHEBI_31625)
Link: http://www.hmdb.ca/metabolites/HMDB14469
